Gene list: Epigenetic Regulation Of Adipogenesis Genes By MLL3 And MLL4 Complexes
Species: Homo sapiens
Database: Enrichr library Reactome Pathways 2024
Set type: genes taking part in a curated pathway
Resource: https://reactome.org/download-data

Genes (103):
FABP4, MED12, NCOA3, ASH2L, RB1, CEBPA, H2AJ, TBL1XR1, KMT2D, MED6, H3-3A, CDK8, DPY30, CIDEC, RBBP5, GPS2, AGPAT2, ANGPTL4, H2BC9, CCNC, AJUBA, NCOA2, ADIPOQ, CDK5, CREBBP,
H2AX, LPIN1, MED7, H2BC17, LPL, SCD, HDAC3, KMT2C, PLIN2, H2AZ2, PHLDA1, SCD5, KDM6A, H2BC21, ELOVL5, PDK4, MED20, LIPE, MED17, H2BC12, MED30, NCOA1, ACSS3, MED13, ACSL1,
NCOA4, MED10, H2BC5, MGLL, H3C8, EP300, H2AC4, DGAT2, MED16, NCOR2, PLIN1, H2AC6, H2AC18, RXRA, PPARGC1B, H2BC1, H2BC4, PNPLA2, ABL1, H2BC3, PPARG, H3C15, H2BC15, WDR5, PEX11A,
MED4, H2BC13, H2AC20, H2AC7, PAXIP1, NCOA6, MED14, PAGR1, H2BC14, H2BC11, MED23, NCOR1, MED24, H2BC26, GPAM, PLIN4, MED31, CD36, PPARGC1A, SIRT1, H2AB1, THRSP, MED27, H4C1, MED1,
TBL1X, H2BC12L, H2AC14
